Organism: Schizosaccharomyces pombe
Source: Gene Ontology annotations
Aspect: biological process
Evidence codes: IMP mutant phenotype

Genes annotated directly (1):
- frp1 (Fe(3+)-chelate reductase Frp1): involved in, IMP PMID:8321236

Further genes annotated to more specific terms (8):
- fet4 (iron/zinc ion transporter)
- frp2 (ferric-chelate reductase Frp2)
- str3 (siderophore-Fe(3+) transporter Str3)
- fip1 (Fe permease Fip1)
- fio1 (Fe transporter/Cu oxidase Fio1)
- shu1 (protein Shu1)
- str1 (siderophore-Fe(3+) transporter Str1)
- str2 (siderophore-Fe(3+) transporter Str2)

GO term: iron import into cell
The directed movement of iron ions from outside of a cell into the cytoplasmic compartment. This may occur via transport across the plasma membrane or via endocytosis.
Identifier: GO:0033212
Parent terms: is a iron ion transport; is a intracellular iron ion homeostasis; is a establishment of localization in cell
Child terms with annotated genes: iron ion import across plasma membrane (4); heme import into cell (2); siderophore-dependent iron import pathway (4)
